autosomal dominant nonsyndromic deafness 17
Rattus norvegicus, Alliance of Genome Resources disease annotations

An autosomal dominant nonsyndromic deafness that is characterized by postlingual onset with high frequency progressive hearing loss and has material basis in mutation in the MYH9 gene on chromosome 22q12.

Identifier: DOID:0110548
Synonyms: autosomal dominant deafness 17; AUTOSOMAL DOMINANT NONSYNDROMIC HEARING LOSS 17; deafness, autosomal dominant nonsyndromic sensorineural 17; DFNA17; late-onset progressive hereditary hearing impairment due to cochleosaccular degeneration
Parent terms: is a autosomal dominant nonsyndromic deafness; is a MYH-9 related disease
Evidence codes: IEA electronic annotation

Associated genes (1):
- Myh9 (myosin, heavy chain 9): implicated via orthology, IEA based on MYH9 (Hsa)
